Organism: Macaca mulatta
Source: Gene Ontology annotations
Aspect: cellular component
Evidence codes: IBA biological aspect of ancestor; IEA electronic annotation

Genes annotated directly (4):
- IL2 (interleukin 2): part of, IEA
- IL2RA: part of, IEA
- IL2RB: part of, IEA
- IL2RG: part of, IBA; IEA

GO term: interleukin-2 receptor complex
A protein complex that binds interleukin-2; comprises alpha, beta, and gamma subunits.
Identifier: GO:0005893
Synonyms: IL-2 receptor complex
Parent terms: is a plasma membrane signaling receptor complex
